mRNA binding
Mus musculus, miEAA, miRPathDB GO Molecular function mature

microRNAs (9):
mmu-miR-511-5p, mmu-miR-532-5p, mmu-miR-3080-3p, mmu-miR-323-5p, mmu-miR-3106-5p, mmu-miR-3092-3p, mmu-miR-1946b, mmu-miR-1946a, mmu-miR-3102-5p
